hypomyelinating leukodystrophy 2
Homo sapiens, Alliance of Genome Resources disease annotations

A hypomyelinating leukodystrophy characterized by autosomal recessive inheritance of nystagmus, impaired motor development, ataxia, choreoathetotic movements, dysarthria, and progressive spasticity that has material basis in homozygous or compound heterozygous mutation in the GJC2 gene on chromosome 1q42.

Identifier: DOID:0060787
Synonyms: HLD2; Pelizaeus-Merzbacher-Like disease, 1; Pelizaeus-Merzbacher-like disease due to GJC2 mutation; PMLD1
Parent terms: is a autosomal recessive disease; is a hypomyelinating leukodystrophy
Evidence codes: IAGP association of genotype and phenotype; IEA electronic annotation

Associated genes (1):
- GJC2 (gap junction protein gamma 2): implicated via orthology, IEA based on Gjc2 (Mmu) | implicated, IAGP PMID:18094336; IAGP PMID:16707726; IAGP PMID:15192806; 2 more
